Organism: Homo sapiens
Source: ChEA3 tissue library, brain
Content: genes co-expressed with the factor in samples of this tissue

Co-expressed genes (300):
TMEM59L, CEND1, WBP2, SLC22A17, MAPK8IP2, TOM1L2, KLC2, MAPRE3, MAPK8IP3, RAB3A, PPP2R5B, CPLX1, FAIM2, ATP6V0E2, ENO2, FBXO44, CLIP3, ABTB1, ATP13A2, IGSF8, GOLGA7B, NDRG4, TLE5, GDI1, TUBB4A,
PIP5K1C, STXBP1, DNAJB2, MAPK8IP1, KNDC1, SEZ6L2, IQSEC3, SCAMP5, SPOCK2, RHBDL1, FKBP8, GNAO1, FBXO2, PRRT2, ABHD8, CALY, CEP170B, SCN1B, AJM1, TNK2, APBB1, CAMTA2, OGDHL, APLP1, SNCB,
GALNT9, REEP2, YPEL3, KIF1A, GPR162, CAMK2B, NCDN, HR, CDH22, GRK2, ARHGDIG, NRXN2, RUNDC3A, BEGAIN, MAP1LC3A, SYNGR1, KIFC2, SYNGR3, EEF1A2, SRCIN1, DUSP8, LGI3, RUSC2, KCNC3, TMEM151A,
DMTN, GRINA, ASPNAT, PRKAR1B, CLIP2, JPH3, PKD1, PRRT1, ALDOC, MAP3K10, CTIF, LYNX1, PHYHIP, PDIA2, NAPA, BRSK1, ACAP3, SH3GLB2, RP5-1187M17.10, ATP1A3, ENTPD6, HID1, CTSF, THY1, MT-ND4L,
LMTK3, SLC8A2, SPRYD3, ADGRL1, KCNAB2, PANX2, CLSTN3, ADAM11, SNPH, ARHGAP23, AGAP3, VWA5B2, HCN2, CNTNAP1, RGS11, MAST1, DNM1, CBX7, ZFYVE28, STX1B, ABCA2, LMTK1, SLC12A5, ZER1, PNPLA6,
MCF2L, TMCC2, ATP6V0A1, IQSEC2, UNC5A, SYN1, TOLLIP, MINK1, MTSS2, BIN1, SEPTIN5, PDZD4, SUN2, TMEM130, JPH4, CKMT1B, PNMA8B, EPB41L1, GABRD, CPLX2, NISCH, ITPK1, TMEM151B, ABCA3, ATP6V1G2,
TPPP, PPP1R12C, STMN3, SV2A, MAPT, CLSTN1, SHISA4, MT-ND2, TMEM63C, PACSIN1, ATN1, TNFSF12, CLEC2L, NPDC1, KLC1, EVI5L, ADAP1, DPP7, PIANP, GIT1, PDE4A, FAM131B, SCRT1, SAMD14, HDAC5,
FBXL16, DAB2IP, FBXO41, DGKZ, ASPHD1, IQSEC1, SCAF1, RTN1, RELL2, TNXB, DLG4, ARHGEF4, PPFIA3, NEURL1, THRA, VAMP2, PTGDS, INPP5J, NDRG2, CRTC1, CSDC2, PRKCZ, PTPRN, AC255361.1, SBF1,
KCNJ9, CAMK2N2, BTBD2, RNF208, NHERF2, KIAA0513, NR1D1, MAPK3, MAP4, TUBA4A, RHBDD2, DIRAS1, PCSK1N, GABBR1, HRH3, GGT7, TMEM179, CAMK2G, NYAP1, MEF2D, PSD, GRIN2C, ROGDI, RPH3A, TTBK1,
PLEKHM2, SIRPA, RAB11FIP5, MGLL, HAPLN4, IRF2BP1, NACAD, SLC6A17, TRIM3, SHANK1, PPP1R9B, CDK5R2, PRKCG, RAP1GAP, SLC17A7, GAS2L1, SYT7, CAMKK2, CADM3, CHRD, ATP1A1, SIN3B, PLCH2, GRIN1, NFIX,
PRKACA, NBL1, CARMIL2, TPCN1, NPTX1, ADGRB2, SPOCK1, CIC, DCTN1, ANAPC2, KLHDC3, PRNP, ADORA1, PALM, MT-ND4, TLE2, PPFIA4, STAC2, SLC25A23, DNAJC5, B4GALNT1, CDIP1, MADD, HIP1R, SELENOW,
DLGAP3, ZBTB4, NCS1, SLC6A7, ATP6AP1, ITM2B, HPCAL1, RHOB, SNAP91, NIPAL3, CASKIN1, B4GAT1, CLTB, ARHGEF25, ABCG4, SPTBN2, TNPO2, ANKRD34A, FXYD1, CDK18, PLEKHB1, SCN4B, MYH14, TBC1D17, AIFM3

Transcription factor: FLYWCH1 (FLYWCH-type zinc finger 1)
